Organism: Mus musculus
Source: miEAA, TransmiR Transcription factors precursor

microRNAs (448):
mmu-mir-1901, mmu-mir-6919, mmu-mir-669b, mmu-mir-574, mmu-mir-6917, mmu-mir-7675, mmu-mir-7016, mmu-mir-466l, mmu-mir-7023, mmu-mir-9718, mmu-mir-466g, mmu-mir-188, mmu-mir-7117, mmu-mir-6995, mmu-mir-6961, mmu-mir-466q, mmu-mir-133a-2, mmu-mir-1947, mmu-mir-211, mmu-mir-669a-3, mmu-mir-5125, mmu-mir-26b, mmu-mir-107, mmu-mir-7032, mmu-mir-449c,
mmu-mir-3075, mmu-mir-12194, mmu-mir-302d, mmu-mir-669h, mmu-mir-6537, mmu-mir-6945, mmu-mir-7025, mmu-mir-6943, mmu-mir-3067, mmu-mir-8120, mmu-mir-6941, mmu-mir-7046, mmu-mir-7033, mmu-mir-3473d, mmu-mir-466p, mmu-mir-466f-3, mmu-mir-1298, mmu-mir-8109, mmu-mir-669p-2, mmu-mir-451a, mmu-mir-6546, mmu-mir-148b, mmu-mir-7659, mmu-mir-1895, mmu-mir-6939,
mmu-mir-7655, mmu-mir-7042, mmu-mir-9-2, mmu-mir-21a, mmu-mir-12205, mmu-mir-5618, mmu-mir-7071, mmu-mir-7a-1, mmu-mir-6994, mmu-mir-1249, mmu-mir-669i, mmu-mir-6538, mmu-mir-3108, mmu-mir-669m-2, mmu-mir-9-1, mmu-mir-6906, mmu-mir-5620, mmu-mir-490, mmu-mir-7040, mmu-mir-6376, mmu-mir-5098, mmu-mir-6989, mmu-mir-669a-6, mmu-mir-219a-2, mmu-mir-33,
mmu-mir-1291, mmu-mir-7014, mmu-mir-17, mmu-mir-26a-2, mmu-mir-12200, mmu-mir-7031, mmu-mir-653, mmu-mir-3112, mmu-mir-1927, mmu-mir-7093, mmu-mir-669f, mmu-mir-669a-11, mmu-mir-383, mmu-mir-1195, mmu-mir-196b, mmu-mir-21b, mmu-mir-6935, mmu-mir-7057, mmu-mir-1942, mmu-mir-6957, mmu-mir-7063, mmu-mir-6901, mmu-mir-8101, mmu-mir-466o, mmu-mir-7090,
mmu-mir-669m-1, mmu-mir-7212, mmu-mir-701, mmu-mir-6336, mmu-mir-669g, mmu-mir-6976, mmu-mir-486b, mmu-mir-219b, mmu-mir-3069, mmu-mir-302b, mmu-mir-8107, mmu-mir-3058, mmu-mir-207, mmu-mir-6959, mmu-mir-1306, mmu-mir-466b-1, mmu-mir-1231, mmu-mir-500, mmu-mir-669c, mmu-mir-5126, mmu-mir-3618, mmu-mir-467a-3, mmu-mir-1955, mmu-mir-212, mmu-mir-5123,
mmu-mir-6927, mmu-mir-5131, mmu-mir-615, mmu-mir-7012, mmu-mir-466b-7, mmu-mir-7235, mmu-mir-218-2, mmu-mir-5135, mmu-mir-30a, mmu-mir-7056, mmu-mir-3473f, mmu-mir-467a-7, mmu-mir-483, mmu-mir-193b, mmu-mir-455, mmu-mir-208a, mmu-mir-362, mmu-mir-5046, mmu-mir-5710, mmu-mir-6236, mmu-mir-135b, mmu-mir-466b-4, mmu-mir-142a, mmu-mir-7647, mmu-mir-3473g,
mmu-mir-691, mmu-mir-489, mmu-mir-466c-1, mmu-mir-7663, mmu-mir-467a-5, mmu-mir-466f-1, mmu-mir-669a-5, mmu-mir-34c, mmu-mir-717, mmu-mir-6996, mmu-mir-486a, mmu-mir-12191, mmu-mir-124b, mmu-mir-12181, mmu-mir-3103, mmu-mir-6991, mmu-mir-1968, mmu-mir-302c, mmu-mir-12201, mmu-mir-18a, mmu-mir-6964, mmu-mir-1898, mmu-let-7i, mmu-mir-466b-8, mmu-mir-448,
mmu-mir-3083b, mmu-mir-6952, mmu-mir-551b, mmu-mir-12199, mmu-mir-669a-1, mmu-mir-467a-4, mmu-mir-129-2, mmu-mir-1932, mmu-mir-7227, mmu-mir-6931, mmu-mir-6973b, mmu-mir-367, mmu-mir-218-1, mmu-mir-491, mmu-mir-652, mmu-mir-669d, mmu-mir-8095, mmu-mir-1904, mmu-mir-7660, mmu-mir-449a, mmu-mir-466f-2, mmu-mir-1a-1, mmu-mir-193a, mmu-mir-532, mmu-mir-129b,
mmu-mir-763, mmu-mir-1933, mmu-mir-669l, mmu-mir-669k, mmu-mir-8104, mmu-mir-26a-1, mmu-mir-16-1, mmu-mir-1199, mmu-mir-6946, mmu-mir-1894, mmu-mir-9-3, mmu-mir-6241, mmu-mir-7233, mmu-mir-709, mmu-mir-10b, mmu-mir-7039, mmu-mir-5623, mmu-mir-467a-8, mmu-mir-669a-4, mmu-mir-7243, mmu-mir-7669, mmu-mir-338, mmu-mir-3063, mmu-mir-7065, mmu-mir-150,
mmu-mir-669j, mmu-mir-12186, mmu-mir-5130, mmu-mir-501, mmu-mir-183, mmu-mir-1956, mmu-mir-5709, mmu-mir-6394, mmu-mir-598, mmu-mir-1903, mmu-mir-375, mmu-mir-5624, mmu-mir-7078, mmu-mir-92a-1, mmu-mir-96, mmu-mir-32, mmu-mir-6405, mmu-mir-5133, mmu-mir-879, mmu-mir-203, mmu-mir-3552, mmu-mir-873a, mmu-mir-6369, mmu-mir-7077, mmu-mir-7231,
mmu-mir-3078, mmu-mir-466c-3, mmu-mir-6924, mmu-mir-8116, mmu-mir-153, mmu-mir-467a-10, mmu-mir-128-2, mmu-mir-3081, mmu-mir-467d, mmu-mir-6920, mmu-mir-466e, mmu-mir-7236, mmu-mir-137, mmu-mir-6374, mmu-mir-669a-8, mmu-mir-330, mmu-mir-1912, mmu-mir-126a, mmu-mir-466m, mmu-mir-7080, mmu-mir-7087, mmu-mir-3109, mmu-mir-568, mmu-mir-1843a, mmu-mir-7054,
mmu-mir-6910, mmu-mir-466b-3, mmu-mir-297b, mmu-mir-7035, mmu-mir-1843b, mmu-mir-144, mmu-mir-3087, mmu-mir-203b, mmu-mir-1b, mmu-mir-140, mmu-mir-1893, mmu-mir-1668, mmu-mir-6977, mmu-mir-669a-9, mmu-mir-6347, mmu-mir-694, mmu-mir-6898, mmu-mir-467a-1, mmu-mir-687, mmu-mir-7058, mmu-mir-20a, mmu-mir-466b-6, mmu-mir-12203, mmu-mir-324, mmu-mir-342,
mmu-mir-7670, mmu-mir-3095, mmu-mir-7666, mmu-mir-669d-2, mmu-mir-7037, mmu-mir-7677, mmu-mir-8106, mmu-mir-7011, mmu-mir-326, mmu-mir-7225, mmu-mir-12180, mmu-mir-708, mmu-mir-7007, mmu-mir-466b-2, mmu-mir-692-2, mmu-mir-7213, mmu-mir-466n, mmu-mir-935, mmu-mir-7026, mmu-mir-7036b, mmu-mir-467c, mmu-mir-7041, mmu-mir-3472, mmu-mir-6934, mmu-mir-5120,
mmu-mir-6399, mmu-mir-12188, mmu-mir-7667, mmu-mir-467a-6, mmu-mir-3093, mmu-mir-7068, mmu-mir-1192, mmu-mir-669a-12, mmu-mir-466h, mmu-mir-3473c, mmu-mir-1948, mmu-mir-124-3, mmu-mir-9b-1, mmu-mir-15a, mmu-mir-7044, mmu-mir-1967, mmu-mir-466b-5, mmu-mir-7047, mmu-mir-546, mmu-mir-5103, mmu-mir-7658, mmu-mir-669p-1, mmu-mir-467b, mmu-mir-7060, mmu-mir-669e,
mmu-mir-208b, mmu-mir-6997, mmu-mir-148a, mmu-mir-5114, mmu-mir-466c-2, mmu-mir-876, mmu-mir-3102, mmu-mir-764, mmu-mir-3569, mmu-mir-5129, mmu-mir-466a, mmu-mir-592, mmu-mir-19b-1, mmu-mir-297a-2, mmu-mir-8097, mmu-mir-6384, mmu-mir-3104, mmu-mir-302a, mmu-mir-19a, mmu-mir-10a, mmu-mir-6539, mmu-mir-1247, mmu-mir-1264, mmu-mir-182, mmu-mir-6998,
mmu-mir-149, mmu-mir-669a-10, mmu-mir-378a, mmu-mir-7081, mmu-mir-2861, mmu-mir-449b, mmu-mir-504, mmu-mir-6999, mmu-mir-3960, mmu-mir-101c, mmu-mir-6541, mmu-mir-705, mmu-mir-669a-2, mmu-mir-6944, mmu-mir-8115, mmu-mir-8098, mmu-mir-132, mmu-mir-124-1, mmu-mir-322, mmu-mir-669o, mmu-mir-5101, mmu-mir-3080, mmu-mir-7021, mmu-mir-103-2, mmu-mir-7003,
mmu-mir-3473e, mmu-mir-3474, mmu-mir-3092, mmu-mir-467a-2, mmu-mir-146b, mmu-mir-721, mmu-mir-1911, mmu-mir-672, mmu-mir-346, mmu-mir-7005, mmu-mir-6418, mmu-mir-3967, mmu-mir-3064, mmu-mir-466d, mmu-mir-467a-9, mmu-mir-762, mmu-mir-1966, mmu-mir-340, mmu-mir-7001, mmu-mir-6913, mmu-mir-6403, mmu-mir-503, mmu-mir-331, mmu-mir-5128, mmu-mir-28a,
mmu-mir-6967-2, mmu-mir-6896, mmu-mir-6990, mmu-mir-7687, mmu-mir-3106, mmu-mir-8105, mmu-mir-5619, mmu-mir-365-1, mmu-mir-8099-1, mmu-mir-351, mmu-mir-297a-3, mmu-mir-124-2, mmu-mir-6963, mmu-mir-467e, mmu-mir-297a-4, mmu-mir-34b, mmu-mir-9b-3, mmu-mir-9b-2, mmu-mir-297c, mmu-mir-1962, mmu-mir-1224, mmu-mir-669a-7, mmu-mir-8108

microRNA set: Rnf2
